acetyl-CoA transmembrane transport
Dictyostelium discoideum, Gene Ontology annotations

The process in which acetyl-CoA is transported across a membrane. Acetyl-CoA is a derivative of coenzyme A in which the sulfhydryl group is acetylated; it is a metabolite derived from several pathways (e.g. glycolysis, fatty acid oxidation, amino-acid catabolism) and is further metabolized by the tricarboxylic acid cycle. It is a key intermediate in lipid and terpenoid biosynthesis.

Identifier: GO:0035348
Synonyms: acetyl-CoA membrane transport
Parent terms: is a acetyl-CoA transport; is a purine-containing compound transmembrane transport
Aspect: biological process
Evidence codes: IBA biological aspect of ancestor; IEA electronic annotation

Genes annotated directly (1):
- DDB_G0278059 (hypothetical protein): involved in, IEA; IBA
